myasthenia gravis
Rattus norvegicus, Alliance of Genome Resources disease annotations

An autoimmune disease of the nervous system that has material basis in antibodies to acetylcholine receptors at the neuromuscular junction, has symptom ptosis, has symptom diplopia, has symptom dysphagia, has symptom dysarthria, has symptom muscle weakness and has symptom shortness of breath.

Identifier: DOID:437
Synonyms: generalized myasthenia gravis
Parent terms: is a autoimmune disease of musculoskeletal system; is a autoimmune disease of peripheral nervous system; is a neuromuscular junction disease
Child terms with annotated genes: congenital myasthenic syndrome 6 (1)
Evidence codes: IAGP association of genotype and phenotype; IDA direct assay; IEA electronic annotation; IEP expression pattern; IMP mutant phenotype

Associated genes (29):
- Ache (acetylcholinesterase): implicated via orthology, IEA based on ACHE (Hsa)
- Adrb2 (adrenoceptor beta 2): implicated via orthology, IEA based on ADRB2 (Hsa)
- Arpc5 (actin related protein 2/3 complex, subunit 5): marker, IEP PMID:17997938
- C3 (complement C3): marker, IEP PMID:147324
- C6 (complement C6): implicated, IAGP PMID:17034580
- Cd40lg (CD40 ligand): implicated, IMP PMID:11359850
- Cfb (complement factor B): implicated, IMP PMID:25355917
- Chrm1 (cholinergic receptor, muscarinic 1): implicated via orthology, IEA based on CHRM1 (Hsa)
- Chrna1 (cholinergic receptor nicotinic alpha 1 subunit): implicated via orthology, IEA based on CHRNA1 (Hsa)
- Ctsl (cathepsin L): marker, IEP PMID:16365386
- Cxcl10 (C-X-C motif chemokine ligand 10): marker via orthology, IEA based on CXCL10 (Hsa) | implicated, IMP PMID:19232748 | marker, IEP PMID:15843529
- Cxcl9 (C-X-C motif chemokine ligand 9): marker, IEP PMID:15843529
- Cxcr3 (C-X-C motif chemokine receptor 3): implicated, IMP PMID:19232748 | marker, IEP PMID:15843529 | marker via orthology, IEA based on CXCR3 (Hsa)
- Esr2 (estrogen receptor 2): marker via orthology, IEA based on ESR2 (Hsa)
- Fas (Fas cell surface death receptor): marker via orthology, IEA based on FAS (Hsa)
- Il15 (interleukin 15): marker, IEP PMID:11585642
- Il23r (interleukin 23 receptor): marker, IEP PMID:21193288
- Il2ra (interleukin 2 receptor subunit alpha): implicated, IDA PMID:18250419
- Il2rb (interleukin 2 receptor subunit beta): implicated via orthology, IEA based on IL2RB (Hsa)
- Il4r (interleukin 4 receptor): marker, IEP PMID:19395316
- Musk (muscle associated receptor tyrosine kinase): marker via orthology, IEA based on MUSK (Hsa) | implicated, IDA PMID:17081697
- Myog (myogenin): marker, IEP PMID:1312030
- Ptpn22 (protein tyrosine phosphatase, non-receptor type 22): implicated via orthology, IEA based on PTPN22 (Hsa)
- Rapsn (receptor-associated protein of the synapse): marker, IEP PMID:19344765
- RT1-B (RT1 class II, locus B): implicated via orthology, IEA based on HLA-DQB1 (Hsa)
- RT1-Ba (RT1 class II, locus Ba): implicated via orthology, IEA based on HLA-DQA1 (Hsa)
- RT1-Bb (RT1 class II, locus Bb): implicated via orthology, IEA based on HLA-DQB1 (Hsa)
- RT1-Db1 (RT1 class II, locus Db1): implicated via orthology, IEA based on HLA-DRB1 (Hsa)
- RT1-Db2 (RT1 class II, locus Db2): implicated via orthology, IEA based on HLA-DRB1 (Hsa)

Further genes annotated to more specific terms (1):
- Chat (choline O-acetyltransferase)
